Organism: Mus musculus
Source: MSigDB 2026.2.Mm, Mammalian Phenotype Ontology

Members (8):
Pax1, Gli2, Tbx18, Col2a1, Nkx3-2, Flnb, Mesp2, Etl4

Gene list: MP_ABSENT_INTERVERTEBRAL_DISK
absence of the cartilaginous and gelatinous structure found between vertebrae
Exact source: MP:0004683
